Organism: Gallus gallus
Source: Gene Ontology annotations
Aspect: biological process
Evidence codes: IEA electronic annotation

Genes annotated directly (1):
- NCKAP1L (NCK associated protein 1 like): involved in, IEA

GO term: negative regulation of cytotoxic T cell degranulation
Any process that stops, prevents, or reduces the rate of cytotoxic T cell degranulation.
Identifier: GO:0043318
Synonyms: down regulation of cytotoxic T cell degranulation; down-regulation of cytotoxic T cell degranulation; downregulation of cytotoxic T cell degranulation; negative regulation of cytotoxic T cell granule exocytosis; negative regulation of cytotoxic T lymphocyte degranulation; negative regulation of cytotoxic T lymphocyte granule exocytosis
Parent terms: is a negative regulation of T cell mediated cytotoxicity; is a negative regulation of leukocyte degranulation; is a regulation of cytotoxic T cell degranulation
Regulates: negatively regulates cytotoxic T cell degranulation
